Organism: Homo sapiens
Source: miEAA, NPInter precursor

microRNAs (5):
hsa-mir-320a hsa-mir-411 hsa-mir-6838 hsa-mir-98 hsa-mir-26a-1

microRNA set: RBM39
